Structure: intestinal lumen
Species: Caenorhabditis elegans
Database: WormBase anatomy annotations
Identifier: WBbt:0005791
Parent terms: is a extracellular component; part of intestine

Genes expressed here (1):
- vab-10 (Calponin-homology (CH) domain-containing protein;GAR domain-containing protein;Microtubule-actin cross-linking factor 1;Nesprin-1;Spectrin beta chain): WBPaper00005913
